Disease: hereditary sensory and autonomic neuropathy type 2A
Species: Drosophila melanogaster
Database: Alliance of Genome Resources disease annotations
Description: A hereditary sensory and autonomic neuropathy type 2 characterized by progressive sensory neuropathy with onset in childhood that has material basis in homozygous or compound heterozygous mutation in the HSN2 isoform of the WNK1 gene on chromosome 12p13.
Identifier: DOID:0070155
Synonyms: acroosteolysis, Giaccai type; hereditary sensory and autonomic neuropathy, type IIA; hereditary sensory neuropathy, type IIA; HSAN2A; HSAN IIA; HSN2A
Parent terms: is a hereditary sensory and autonomic neuropathy type 2
Evidence codes: IEA electronic annotation

Associated genes (1):
- Wnk (Wnk kinase): implicated via orthology, IEA based on WNK1 (Hsa)
